# sensitive to potassium ion starvation

Organism: Schizosaccharomyces pombe
Source: PomBase single-locus phenotype annotations

A cell phenotype observed in the vegetative growth phase of the life cycle in which cells show increased sensitivity to potassium ion starvation.

Genes whose perturbation gives this phenotype (1):
- hal4 (serine/threonine protein kinase Hal4): hal4delta (deletion, cell growth assay) PMID:15870269

Identifier: FYPO:0006218
Synonyms: decreased growth during cellular response to potassium ion starvation; decreased vegetative cell population growth during cellular response to potassium ion starvation; hypersensitive to potassium ion starvation; sensitive to potassium ion depletion; sensitive to potassium ion deprivation; sensitive to potassium ion starvation during vegetative growth
Parent terms: is a sensitive to stress during vegetative growth
